Thalassemia Minor
Homo sapiens, Enrichr library DisGeNET

Set type: genes associated with a disease
Resource: https://www.disgenet.org

Genes (14):
- TFRC (transferrin receptor)
- TFR2 (transferrin receptor 2)
- CAD (carbamoyl-phosphate synthetase 2, aspartate transcarbamylase, and dihydroorotase)
- HBA1 (hemoglobin subunit alpha 1)
- UMPS (uridine monophosphate synthetase)
- CD177 (CD177 molecule)
- HBB (hemoglobin subunit beta)
- DHODH (dihydroorotate dehydrogenase (quinone))
- HBA2 (hemoglobin subunit alpha 2)
- HAMP (hepcidin antimicrobial peptide)
- HBB-LCR
- LCN2 (lipocalin 2)
- HFE (homeostatic iron regulator)
- EPO (erythropoietin)
